Organism: Gallus gallus
Source: Gene Ontology annotations
Aspect: molecular function
Evidence codes: IBA biological aspect of ancestor; IEA electronic annotation; ISS sequence or structural similarity

Genes annotated directly (3):
- PARP1 (poly(ADP-ribose) polymerase 1): enables, IBA; IEA; ISS
- PARP16 (poly(ADP-ribose) polymerase family member 16): enables, IEA
- PARP3 (poly(ADP-ribose) polymerase family member 3): enables, IBA; IEA; ISS

GO term: NAD+-protein-glutamate ADP-ribosyltransferase activity
Catalysis of the reaction: L-glutamyl-[protein] + NAD+ = 5-O-(ADP-D-ribosyl)-L-glutamyl-[protein] + nicotinamide.
Identifier: GO:0140807
Parent terms: is a NAD+-protein mono-ADP-ribosyltransferase activity
